Organism: Homo sapiens
Source: GenCC gene-disease validity submissions

Genes (1):
- MANBA (mannosidase beta): moderate (autosomal dominant, PanelApp Australia) PMID:25741867 PMID:30552791

Disease: congenital nystagmus
Identifier: MONDO:0005712
